Transcription factor: KMT2A (lysine methyltransferase 2A) (part 2 of 5)
Species: Homo sapiens
Database: TFLink, small- and large-scale evidence

Targets, continued:
CTIF, CTLA4, CTNNA1, CTNNA2, CTNNAL1, CTNNB1, CTNNBIP1, CTNNBL1, CTNND1, CTNND2, CTNS, CTPS1, CTPS2, CTR9, CTRB1, CTRB2, CTRC, CTRL, CTSA, CTSB, CTSC, CTSD, CTSE, CTSF, CTSG,
CTSH, CTSK, CTSL, CTSO, CTSS, CTSV, CTSW, CTSZ, CTTN, CTTNBP2, CTTNBP2NL, CTU1, CTU2, CTXN1, CTXN2, CUEDC1, CUEDC2, CUL1, CUL2, CUL3, CUL4A, CUL4B, CUL5, CUL7, CUL9,
CUTA, CUTC, CUX1, CUX2, CWC15, CWC22, CWC25, CWC27, CWF19L1, CWF19L2, CWH43, CX3CL1, CX3CR1, CXADR, CXCL1, CXCL10, CXCL11, CXCL12, CXCL16, CXCL2, CXCL3, CXCL6, CXCL8, CXCR1, CXCR2,
CXCR3, CXCR4, CXCR5, CXCR6, CXorf38, CXorf58, CXorf65, CXXC1, CXXC4, CXXC5, CYB561, CYB561A3, CYB561D1, CYB561D2, CYB5A, CYB5B, CYB5D1, CYB5D2, CYB5R1, CYB5R2, CYB5R3, CYB5R4, CYB5R5, CYBA, CYBB,
CYBC1, CYBRD1, CYC1, CYCS, CYFIP1, CYFIP2, CYGB, CYLD, CYP11A1, CYP11B1, CYP17A1, CYP1A1, CYP1B1, CYP20A1, CYP21A2, CYP24A1, CYP26A1, CYP26B1, CYP26C1, CYP27A1, CYP27B1, CYP27C1, CYP2A7, CYP2D7, CYP2E1,
CYP2F1, CYP2J2, CYP2R1, CYP2S1, CYP2U1, CYP2W1, CYP39A1, CYP3A5, CYP3A7, CYP46A1, CYP4A11, CYP4F11, CYP4F12, CYP4F22, CYP4F3, CYP4F8, CYP4V2, CYP4X1, CYP51A1, CYP7B1, CYREN, CYRIA, CYRIB, CYS1, CYSLTR1,
CYSLTR2, CYSRT1, CYSTM1, CYTH1, CYTH2, CYTH3, CYTH4, CYTIP, CYTL1, CYYR1, CZIB, D2HGDH, DAAM1, DAAM2, DAB1, DAB2, DAB2IP, DACH1, DACH2, DACT1, DACT3, DAD1, DAG1, DAGLA, DAGLB,
DALRD3, DAND5, DAO, DAP, DAP3, DAPK1, DAPK2, DAPK3, DAPL1, DAPP1, DARS1, DARS2, DAW1, DAXX, DAZAP1, DAZAP2, DAZL, DBF4, DBF4B, DBH, DBI, DBN1, DBNDD1, DBNDD2, DBNL,
DBP, DBR1, DBT, DBX2, DCAF1, DCAF10, DCAF11, DCAF12, DCAF12L2, DCAF13, DCAF15, DCAF16, DCAF17, DCAF4, DCAF4L2, DCAF5, DCAF6, DCAF7, DCAF8, DCAKD, DCBLD1, DCBLD2, DCC, DCD, DCDC2,
DCDC2B, DCDC2C, DCHS1, DCHS2, DCK, DCLK1, DCLK2, DCLK3, DCLRE1A, DCLRE1B, DCLRE1C, DCP1A, DCP1B, DCP2, DCPH1, DCPS, DCSTAMP, DCT, DCTD, DCTN1, DCTN2, DCTN3, DCTN4, DCTN5, DCTN6,
DCTPP1, DCUN1D1, DCUN1D2, DCUN1D3, DCUN1D4, DCUN1D5, DCXR, DDA1, DDAH1, DDAH2, DDB1, DDB2, DDC, DDHD1, DDHD2, DDI1, DDI2, DDIAS, DDIT3, DDIT4, DDIT4L, DDN, DDO, DDOST, DDR1,
DDR2, DDRGK1, DDX1, DDX10, DDX11, DDX17, DDX18, DDX19A, DDX19B, DDX20, DDX21, DDX23, DDX24, DDX25, DDX27, DDX28, DDX31, DDX39A, DDX39B, DDX3X, DDX4, DDX41, DDX42, DDX43, DDX46,
DDX47, DDX49, DDX5, DDX50, DDX51, DDX52, DDX53, DDX54, DDX55, DDX56, DDX59, DDX6, DDX60, DDX60L, DEAF1, DECR1, DECR2, DEDD, DEDD2, DEF6, DEF8, DEFA6, DEFB1, DEFB124, DEFB132,
DEFB134, DEFB136, DEGS1, DEGS2, DEK, DELE1, DELEC1, DEMA1, DENND10, DENND11, DENND1A, DENND1B, DENND1C, DENND2A, DENND2B, DENND2C, DENND2D, DENND3, DENND4A, DENND4B, DENND4C, DENND5A, DENND5B, DENND6A, DENND6B,
DENR, DEPDC1, DEPDC1B, DEPDC4, DEPDC5, DEPDC7, DEPP1, DEPTOR, DERA, DERL1, DERL2, DERL3, DERPC, DES, DESI1, DESI2, DET1, DEUP1, DEXI, DFFA, DFFB, DGAT1, DGAT2, DGCR2, DGCR6L,
DGCR8, DGKA, DGKB, DGKD, DGKE, DGKG, DGKH, DGKI, DGKK, DGKQ, DGKZ, DGLUCY, DGUOK, DHCR24, DHCR7, DHDDS, DHDH, DHFR, DHFR2, DHH, DHODH, DHPS, DHRS1, DHRS11, DHRS12,
DHRS13, DHRS2, DHRS3, DHRS4, DHRS4L2, DHRS7, DHRS7B, DHRS9, DHRSX, DHTKD1, DHX15, DHX16, DHX29, DHX30, DHX32, DHX33, DHX34, DHX35, DHX36, DHX37, DHX38, DHX40, DHX57, DHX58, DHX8,
DHX9, DIABLO, DIAPH1, DIAPH2, DIAPH3, DICER1, DIDO1, DIMT1, DIO1, DIO3, DIP2A, DIP2B, DIP2C, DIPK1A, DIPK1B, DIPK1C, DIPK2A, DIPK2B, DIRAS1, DIRAS2, DIRAS3, DIS3, DIS3L, DIS3L2, DISC1,
DISP1, DISP2, DISP3, DIXDC1, DKC1, DKK1, DKK2, DKK3, DKK4, DKKL1, DLAT, DLC1, DLD, DLEC1, DLEU1, DLEU7, DLG1, DLG2, DLG3, DLG4, DLG5, DLGAP1, DLGAP2, DLGAP3, DLGAP4,
DLGAP5, DLK1, DLL1, DLL3, DLL4, DLST, DLX1, DLX2, DLX3, DLX4, DLX5, DLX6, DMAC2, DMAC2L, DMAP1, DMC1, DMD, DMGDH, DMKN, DMPK, DMRT1, DMRT2, DMRT3, DMRTA1, DMRTA2,
DMRTB1, DMRTC2, DMTF1, DMTN, DMWD, DMXL1, DMXL2, DNA2, DNAAF1, DNAAF10, DNAAF11, DNAAF19, DNAAF2, DNAAF3, DNAAF4, DNAAF5, DNAAF6, DNAAF8, DNAAF9, DNAH1, DNAH10, DNAH11, DNAH12, DNAH14, DNAH17,
DNAH2, DNAH3, DNAH6, DNAH7, DNAH8, DNAH9, DNAI1, DNAI2, DNAI3, DNAI4, DNAI7, DNAJA1, DNAJA2, DNAJA3, DNAJA4, DNAJB1, DNAJB11, DNAJB12, DNAJB13, DNAJB14, DNAJB2, DNAJB4, DNAJB5, DNAJB6, DNAJB7,
DNAJB9, DNAJC1, DNAJC10, DNAJC11, DNAJC13, DNAJC14, DNAJC16, DNAJC17, DNAJC18, DNAJC19, DNAJC2, DNAJC21, DNAJC22, DNAJC24, DNAJC25, DNAJC25-GNG10, DNAJC27, DNAJC28, DNAJC3, DNAJC30, DNAJC4, DNAJC5, DNAJC5G, DNAJC6, DNAJC7,
DNAJC8, DNAJC9, DNAL1, DNAL4, DNALI1, DNASE1, DNASE1L1, DNASE1L2, DNASE1L3, DNASE2, DNASE2B, DND1, DNER, DNHD1, DNLZ, DNM1, DNM1L, DNM2, DNM3, DNMBP, DNMT1, DNMT3A, DNMT3B, DNPEP, DNPH1,
DNTT, DNTTIP1, DNTTIP2, DOC2A, DOC2B, DOCK1, DOCK10, DOCK11, DOCK2, DOCK3, DOCK4, DOCK5, DOCK6, DOCK7, DOCK8, DOCK8-AS1, DOCK9, DOHH, DOK1, DOK2, DOK3, DOK4, DOK5, DOK6, DOK7,
DOLK, DOLPP1, DONSON, DOP1A, DOP1B, DORIP1, DOT1L, DPAGT1, DPCD, DPEP1, DPEP2, DPEP3, DPF1, DPF2, DPF3, DPH1, DPH2, DPH3, DPH5, DPH6, DPH7, DPM1, DPM2, DPM3, DPP10,
DPP3, DPP4, DPP6, DPP7, DPP8, DPP9, DPPA4, DPPA5, DPT, DPY19L1, DPY19L2, DPY19L3, DPY19L4, DPY30, DPYD, DPYS, DPYSL2, DPYSL3, DPYSL4, DPYSL5, DQX1, DR1, DRAM1, DRAM2, DRAP1,
DRAXIN, DRC1, DRC10, DRC11, DRC12, DRC2, DRC3, DRC4, DRC5, DRC7, DRC8, DRC9, DRD1, DRD2, DRD4, DRD5, DRG1, DRG2, DRGX, DROSHA, DRP2, DSC2, DSC3, DSCAM, DSCAML1,
DSCC1, DSE, DSEL, DSG2, DSN1, DSP, DST, DSTN, DSTYK, DTD1, DTD2, DTHD1, DTL, DTNA, DTNB, DTNBP1, DTWD1, DTWD2, DTX1, DTX2, DTX3, DTX3L, DTX4, DTYMK, DUOX1,
DUOX2, DUS1L, DUS2, DUS3L, DUS4L, DUSP1, DUSP10, DUSP11, DUSP12, DUSP13B, DUSP14, DUSP15, DUSP16, DUSP18, DUSP19, DUSP2, DUSP21, DUSP22, DUSP23, DUSP26, DUSP28, DUSP29, DUSP3, DUSP4, DUSP5,
DUSP6, DUSP7, DUSP8, DUSP9, DUT, DVL1, DVL2, DVL3, DXO, DYDC1, DYDC2, DYM, DYNAP, DYNC1H1, DYNC1I1, DYNC1I2, DYNC1LI1, DYNC1LI2, DYNC2H1, DYNC2I1, DYNC2I2, DYNC2LI1, DYNLL1, DYNLL2, DYNLRB1,
DYNLRB2, DYNLT1, DYNLT2, DYNLT2B, DYNLT3, DYNLT4, DYNLT5, DYRK1A, DYRK1B, DYRK2, DYRK3, DYRK4, DYSF, DZANK1, DZIP1, DZIP1L, DZIP3, E2F1, E2F2, E2F3, E2F4, E2F5, E2F6, E2F7, E2F8,
E4F1, EAF1, EAF2, EAPP, EARS2, EBAG9, EBF1, EBF2, EBF3, EBF4, EBI3, EBNA1BP2, EBP, EBPL, ECD, ECE1, ECE2, ECEL1, ECH1, ECHDC1, ECHDC2, ECHDC3, ECHS1, ECI1, ECI2,
ECM1, ECPAS, ECRG4, ECSCR, ECSIT, ECT2, ECT2L, EDA, EDA2R, EDAR, EDARADD, EDC3, EDC4, EDDM13, EDEM1, EDEM2, EDEM3, EDF1, EDIL3, EDN1, EDN2, EDNRA, EDNRB, EDRF1, EEA1,
EED, EEF1A1, EEF1A2, EEF1AKMT1, EEF1AKMT2, EEF1AKMT3, EEF1AKMT4, EEF1AKMT4-ECE2, EEF1B2, EEF1D, EEF1E1, EEF1E1-BLOC1S5, EEF1G, EEF2, EEF2K, EEF2KMT, EEFSEC, EEIG1, EEIG2, EEPD1, EFCAB10, EFCAB11, EFCAB12, EFCAB13, EFCAB14,
EFCAB3, EFCAB5, EFCAB6, EFCAB7, EFCAB9, EFCC1, EFEMP1, EFEMP2, EFHB, EFHC1, EFHC2, EFHD1, EFHD2, EFL1, EFNA1, EFNA2, EFNA3, EFNA4, EFNA5, EFNB1, EFNB2, EFNB3, EFR3A, EFR3B, EFS,
EFTUD2, EGF, EGFL6, EGFL7, EGFL8, EGFLAM, EGFR, EGLN1, EGLN2, EGLN3, EGR1, EGR2, EGR3, EGR4, EHBP1, EHBP1L1, EHD1, EHD2, EHD3, EHD4, EHF, EHHADH, EHMT1, EHMT2, EI24,
EID1, EID2, EID2B, EID3, EIF1, EIF1AD, EIF1AX, EIF1B, EIF2A, EIF2AK1, EIF2AK2, EIF2AK3, EIF2AK4, EIF2B1, EIF2B2, EIF2B3, EIF2B4, EIF2B5, EIF2D, EIF2S1, EIF2S2, EIF2S3, EIF2S3B, EIF3A, EIF3B,
EIF3D, EIF3E, EIF3F, EIF3G, EIF3H, EIF3I, EIF3J, EIF3K, EIF3L, EIF3M, EIF4A1, EIF4A2, EIF4A3, EIF4B, EIF4E, EIF4E1B, EIF4E2, EIF4E3, EIF4EBP1, EIF4EBP2, EIF4EBP3, EIF4ENIF1, EIF4G1, EIF4G2, EIF4G3,
EIF4H, EIF5, EIF5A, EIF5A2, EIF5B, EIF6, EIPR1, ELAC1, ELAC2, ELANE, ELAPOR1, ELAPOR2, ELAVL1, ELAVL2, ELAVL4, ELF1, ELF2, ELF3, ELF4, ELFN2, ELK1, ELK3, ELK4, ELL, ELL2,
ELL3, ELMO1, ELMO2, ELMO3, ELMOD1, ELMOD2, ELMOD3, ELN, ELOA, ELOA2, ELOB, ELOC, ELOF1, ELOVL1, ELOVL2, ELOVL3, ELOVL4, ELOVL5, ELOVL6, ELOVL7, ELP1, ELP2, ELP3, ELP4, ELP5,
ELP6, EMB, EMC1, EMC10, EMC2, EMC3, EMC4, EMC6, EMC7, EMC8, EMC9, EMCN, EMD, EME1, EME2, EMG1, EMID1, EMILIN1, EMILIN2, EMILIN3, EML1, EML2, EML3, EML4, EML5,
EML6, EMP1, EMP2, EMP3, EMSY, EMX1, EMX2, EN1, EN2, ENAH, ENAM, ENC1, ENDOD1, ENDOG, ENDOU, ENDOV, ENG, ENGASE, ENHO, ENKD1, ENKUR, ENO1, ENO2, ENO3, ENO4,
ENOPH1, ENOSF1, ENOX1, ENOX2, ENPEP, ENPP1, ENPP2, ENPP3, ENPP4, ENPP5, ENPP6, ENPP7, ENSA, ENTHD1, ENTPD1, ENTPD2, ENTPD3, ENTPD4, ENTPD5, ENTPD6, ENTPD7, ENTPD8, ENTR1, ENTREP1, ENTREP2,
ENTREP3, ENY2, EOGT, EOLA1, EOLA2, EOMES, EP300, EP400, EP400P1, EPAS1, EPB41, EPB41L1, EPB41L2, EPB41L3, EPB41L4A, EPB41L4B, EPB41L5, EPB42, EPC1, EPC2, EPCAM, EPCIP, EPDR1, EPG5, EPHA1,
EPHA10, EPHA2, EPHA3, EPHA4, EPHA5, EPHA6, EPHA7, EPHA8, EPHB1, EPHB2, EPHB3, EPHB4, EPHB6, EPHX1, EPHX2, EPHX3, EPHX4, EPM2A, EPM2AIP1, EPN1, EPN2, EPN3, EPO, EPOR, EPPK1,
EPRS1, EPS15, EPS15L1, EPS8, EPS8L1, EPS8L2, EPS8L3, EPSTI1, ERAL1, ERAP1, ERAP2, ERBB2, ERBB3, ERBB4, ERBIN, ERC1, ERC2, ERCC1, ERCC2, ERCC3, ERCC4, ERCC5, ERCC6, ERCC6L, ERCC6L2,
ERCC8, EREG, ERF, ERFE, ERFL, ERG, ERG28, ERGIC1, ERGIC2, ERGIC3, ERH, ERI1, ERI2, ERI3, ERICH1, ERICH4, ERICH5, ERICH6, ERICH6B, ERLEC1, ERLIN1, ERLIN2, ERLN, ERMAP, ERMARD,
ERMN, ERMP1, ERN1, ERN2, ERO1A, ERO1B, ERP29, ERP44, ERRFI1, ERV3-1, ERVK3-1, ERVMER34-1, ESAM, ESCO1, ESCO2, ESD, ESF1, ESM1, ESPL1, ESPN, ESPNL, ESR1, ESR2, ESRP1, ESRP2,
ESRRA, ESRRB, ESRRG, ESS2, ESX1, ESYT1, ESYT2, ESYT3, ETAA1, ETF1, ETFA, ETFB, ETFBKMT, ETFDH, ETFRF1, ETHE1, ETNK1, ETNK2, ETNPPL, ETS1, ETS2, ETV1, ETV2, ETV3, ETV4,
ETV5, ETV6, ETV7, EVA1A, EVA1B, EVA1C, EVC, EVC2, EVI2A, EVI2B, EVI5, EVI5L, EVL, EVPL, EVPLL, EVX1, EWSR1, EXD1, EXD2, EXD3, EXO1, EXO5, EXOC1, EXOC1L, EXOC2,
EXOC3, EXOC3L2, EXOC3L4, EXOC4, EXOC5, EXOC6, EXOC6B, EXOC7, EXOC8, EXOG, EXOSC1, EXOSC10, EXOSC2, EXOSC3, EXOSC4, EXOSC5, EXOSC6, EXOSC7, EXOSC8, EXOSC9, EXPH5, EXT1, EXT2, EXTL1, EXTL2,
EXTL3, EYA1, EYA2, EYA3, EYA4, EYS, EZH1, EZH2, EZR, F10, F11R, F12, F2R, F2RL1, F2RL3, F3, F5, F7, F8, FA2H, FAABTP, FAAH, FAAH2, FAAP100, FAAP20,
FAAP24, FABP3, FABP5, FADD, FADS1, FADS2, FADS3, FADS6, FAF1, FAF2, FAH, FAHD1, FAHD2A, FAHD2B, FAIM, FAIM2, FAM107A, FAM107B, FAM110A, FAM110B, FAM110C, FAM111A, FAM111B, FAM114A1, FAM114A2,
FAM117A, FAM117B, FAM120A, FAM120A2P, FAM120AOS, FAM120B, FAM120C, FAM124A, FAM124B, FAM131A, FAM131B, FAM131C, FAM133A, FAM133B, FAM135A, FAM135B, FAM13A, FAM13B, FAM13C, FAM149A, FAM149B1, FAM151A, FAM151B, FAM156A, FAM161A,
FAM161B, FAM162A, FAM162B, FAM163A, FAM163B, FAM167A, FAM167B, FAM168A, FAM168B, FAM169A, FAM170B, FAM171A1, FAM171A2, FAM171B, FAM174A, FAM174B, FAM174C, FAM177A1, FAM177B, FAM178B, FAM180A, FAM181A, FAM181B, FAM182B, FAM184A,
FAM184B, FAM185A, FAM186B, FAM187A, FAM193A, FAM193B, FAM199X, FAM204A, FAM20A, FAM20B, FAM20C, FAM216A, FAM217A, FAM217B, FAM218A, FAM219A, FAM219B, FAM220A, FAM221A, FAM221B, FAM222A, FAM222B, FAM227A, FAM227B, FAM228A,
FAM228B, FAM229A, FAM229B, FAM234A, FAM234B, FAM237A, FAM237B, FAM240B, FAM240C, FAM241A, FAM241B, FAM24B, FAM25A, FAM25C, FAM25G, FAM32A, FAM3A, FAM3B, FAM3C, FAM3D, FAM43A, FAM43B, FAM47A, FAM47B, FAM47C,
FAM47E, FAM50A, FAM50B, FAM53A, FAM53B, FAM53C, FAM76A, FAM76B, FAM78A, FAM78B, FAM81A, FAM81B, FAM86B1, FAM86B2, FAM86C1P, FAM89A, FAM89B, FAM8A1, FAM90A1, FAM91A1, FAM9A, FAM9B, FAM9C, FAN1, FANCA,
FANCB, FANCC, FANCD2, FANCD2OS, FANCE, FANCF, FANCG, FANCI, FANCL, FANCM, FANK1, FAP, FAR1, FAR2, FARP1, FARP2, FARS2, FARSA, FARSB, FAS, FASLG, FASN, FASTK, FASTKD1, FASTKD2,
FASTKD3, FASTKD4, FASTKD5, FAT1, FAT2, FAT3, FAT4, FATE1, FAU, FAXC, FAXDC2, FBF1, FBH1, FBL, FBLIM1, FBLL1, FBLN1, FBLN2, FBLN5, FBLN7, FBN1, FBN2, FBN3, FBP1, FBRS,
FBRSL1, FBXL12, FBXL13, FBXL14, FBXL15, FBXL16, FBXL17, FBXL18, FBXL19, FBXL2, FBXL20, FBXL22, FBXL3, FBXL4, FBXL5, FBXL6, FBXL7, FBXL8, FBXL9P, FBXO10, FBXO11, FBXO15, FBXO16, FBXO17, FBXO2,
FBXO21, FBXO22, FBXO24, FBXO25, FBXO27, FBXO28, FBXO3, FBXO30, FBXO31, FBXO32, FBXO33, FBXO34, FBXO36, FBXO38, FBXO39, FBXO4, FBXO41, FBXO42, FBXO43, FBXO44, FBXO45, FBXO46, FBXO47, FBXO48, FBXO5,
FBXO6, FBXO7, FBXO8, FBXO9, FBXW10, FBXW10B, FBXW11, FBXW2, FBXW4, FBXW5, FBXW7, FBXW8, FBXW9, FCAMR, FCAR, FCER1G, FCER2, FCF1, FCGR1A, FCGR1BP, FCGR2A, FCGR3B, FCGRT, FCHO1, FCHO2,
FCHSD1, FCHSD2, FCMR, FCN1, FCN2, FCN3, FCRL1, FCRL2, FCRL3, FCRL5, FCRL6, FCRLA, FCRLB, FCSK, FDFT1, FDPS, FDX2, FDXACB1, FDXR, FECH, FEM1A, FEM1B, FEM1C, FEN1, FER,
FER1L5, FERMT1, FERMT2, FERMT3, FERRY3, FES, FETUB, FEZ1, FEZ2, FEZF1, FEZF2, FFAR1, FFAR2, FFAR3, FFAR4, FGB, FGD1, FGD2, FGD3, FGD4, FGD5, FGD6, FGF1, FGF10, FGF11,
FGF12, FGF13, FGF16, FGF17, FGF18, FGF19, FGF2, FGF20, FGF21, FGF22, FGF4, FGF5, FGF7, FGF8, FGF9, FGFBP2, FGFBP3, FGFR1, FGFR1OP2, FGFR2, FGFR3, FGFR4, FGFRL1, FGGY, FGL1,
FGL2, FGR, FH, FHAD1, FHDC1, FHIP1A, FHIP1B, FHIP2A, FHIP2B, FHIT, FHL1, FHL2, FHL3, FHOD1, FHOD3, FIBCD1, FIBIN, FIBP, FICD, FIG4, FIGN, FIGNL1, FILIP1, FILIP1L, FIP1L1,
FIRRM, FIS1, FITM1, FITM2, FIZ1, FJX1, FKBP10, FKBP11, FKBP14, FKBP15, FKBP1A, FKBP1B, FKBP1C, FKBP2, FKBP3, FKBP4, FKBP5, FKBP6, FKBP7, FKBP8, FKBP9, FKBPL, FKRP, FKSG49, FKTN,
FLAD1, FLCN, FLI1, FLII, FLNA, FLNB, FLNC, FLOT1, FLOT2, FLRT2, FLT1, FLT3, FLT3LG, FLT4, FLVCR1, FLVCR2, FLYWCH1, FLYWCH2, FMC1, FMN1, FMN2, FMNL1, FMNL2, FMNL3, FMO1,
FMO4, FMO5, FMR1, FMR1NB, FN1, FN3K, FN3KRP, FNBP1, FNBP1L, FNBP4, FNDC1, FNDC10, FNDC11, FNDC3A, FNDC3B, FNDC4, FNDC5, FNDC8, FNIP1, FNIP2, FNTA, FNTB, FOCAD, FOLH1, FOLR1,
FOLR2, FOLR3, FOS, FOSB, FOSL1, FOSL2, FOXA1, FOXA2, FOXA3, FOXB1, FOXB2, FOXC1, FOXC2, FOXD1, FOXD3, FOXE1, FOXF1, FOXF2, FOXG1, FOXH1, FOXI1, FOXI2, FOXI3, FOXJ1, FOXJ2,
FOXJ3, FOXK1, FOXK2, FOXL1, FOXL2NB, FOXM1, FOXN1, FOXN2, FOXN3, FOXN4, FOXO1, FOXO3, FOXO4, FOXO6, FOXP1, FOXP2, FOXP4, FOXR1, FOXRED1, FOXRED2, FOXS1, FPGS, FPGT, FPR1, FPR2,
FRA10AC1, FRAS1, FRAT1, FRAT2, FREM1, FREM2, FREM3, FREY1, FRG1, FRMD1, FRMD3, FRMD4A, FRMD4B, FRMD5, FRMD6, FRMD7, FRMD8, FRMPD1, FRMPD2, FRMPD4, FRRS1, FRRS1L, FRS2, FRS3, FRY,
FRYL, FRZB, FSAF1, FSBP, FSCN1, FSCN3, FSD1, FSD1L, FSD2, FSIP1, FSIP2, FST, FSTL1, FSTL3, FSTL4, FSTL5, FTCD, FTCDNL1, FTH1, FTHL17, FTL, FTMT, FTO, FTSJ1, FTSJ3,
FUBP1, FUBP3, FUCA1, FUCA2, FUNDC1, FUNDC2, FUOM, FURIN, FUS, FUT1, FUT3, FUT4, FUT6, FUT8, FUT9, FUZ, FXN, FXR1, FXR2, FXYD1, FXYD2, FXYD3, FXYD4, FXYD5, FXYD6,
FXYD7, FYB1, FYB2, FYCO1, FYN, FYRD1, FYTTD1, FZD1, FZD10, FZD2, FZD3, FZD4, FZD5, FZD6, FZD7, FZD8, FZD9, FZR1, G0S2, G2E3, G3BP1, G3BP2, G6PC1, G6PC3, G6PD,
GAA, GAB1, GAB2, GAB3, GAB4, GABARAP, GABARAPL1, GABARAPL2, GABBR1, GABBR2, GABPA, GABPB1, GABPB2, GABRA2, GABRA4, GABRA5, GABRA6, GABRB1, GABRB2, GABRB3, GABRD, GABRE, GABRG3, GABRQ, GABRR1,
GABRR2, GAD1, GAD2, GADD45A, GADD45B, GADD45G, GADD45GIP1, GADL1, GAK, GAL, GAL3ST1, GAL3ST2, GAL3ST3, GAL3ST4, GALC, GALE, GALK1, GALK2, GALM, GALNS, GALNT1, GALNT10, GALNT11, GALNT12, GALNT13,
GALNT14, GALNT15, GALNT16, GALNT17, GALNT18, GALNT2, GALNT3, GALNT4, GALNT6, GALNT7, GALNT8, GALNT9, GALNTL5, GALNTL6, GALP, GALR1, GALR2, GALR3, GALT, GAMT, GAN, GANAB, GANC, GAP43, GAPDH,
GAPT, GAPVD1, GAR1, GAREM1, GAREM2, GARIN1B, GARIN2, GARIN5A, GARIN5B, GARNL3, GARRE1, GARS1, GART, GAS1, GAS2, GAS2L1, GAS2L2, GAS2L3, GAS6, GAS7, GASK1A, GASK1B, GATA1, GATA2, GATA3,
GATA4, GATA5, GATA6, GATAD1, GATAD2A, GATAD2B, GATB, GATC, GATD1, GATD3B, GATM, GBA1, GBA2, GBE1, GBF1, GBGT1, GBP1, GBP2, GBP3, GBP5, GBX1, GBX2, GCA, GCAT, GCC1,
GCC2, GCDH, GCFC2, GCGR, GCH1, GCHFR, GCK, GCLC, GCLM, GCM2, GCN1, GCNA, GCNT1, GCNT2, GCSAM, GCSAML, GCSH, GDA, GDAP1, GDAP1L1, GDAP2, GDE1, GDF1, GDF10, GDF11,
GDF15, GDF2, GDF5, GDF5-AS1, GDF6, GDF7, GDF9, GDI1, GDI2, GDNF, GDPD1, GDPD2, GDPD3, GDPD4, GDPD5, GDPGP1, GEM, GEMIN2, GEMIN4, GEMIN5, GEMIN6, GEMIN7, GEMIN8, GEN1, GET1,
GET3, GET4, GFAP, GFER, GFI1, GFI1B, GFM1, GFM2, GFOD1, GFOD2, GFPT1, GFPT2, GFRA1, GFRA2, GFRA3, GFRA4, GFUS, GFY, GGA1, GGA2, GGA3, GGACT, GGCT, GGCX, GGH,
GGN, GGNBP2, GGPS1, GGT1, GGT5, GGT6, GGT7, GGTLC1, GH1, GHDC, GHITM, GHR, GHRHR, GHRL, GHSR, GID4, GID8, GIGYF1, GIGYF2, GIMAP1, GIMAP1-GIMAP5, GIMAP2, GIMAP4, GIMAP5, GIMAP6,
GIMAP7, GIMAP8, GIN1, GINM1, GINS1, GINS2, GINS3, GINS4, GIPC1, GIPC2, GIPC3, GIPR, GIT1, GIT2, GJA3, GJA4, GJA5, GJB1, GJB2, GJB3, GJB5, GJB6, GJC1, GJC3, GJD2,
GJD3, GK, GK2, GK3, GK5, GKAP1, GKN2, GLA, GLB1, GLB1L, GLB1L2, GLB1L3, GLCCI1, GLCE, GLDC, GLDN, GLE1, GLG1, GLI1, GLI2, GLI3, GLI4, GLIPR1, GLIPR1L1, GLIPR1L2,
GLIPR2, GLIS1, GLIS2, GLIS3, GLMN, GLMP, GLO1, GLOD4, GLP1R, GLP2R, GLRA1, GLRB, GLRX, GLRX2, GLRX3, GLRX5, GLS, GLS2, GLT1D1, GLT8D1, GLT8D2, GLTP, GLTPD2, GLUD1, GLUL,
GLYATL1, GLYATL2, GLYCTK, GLYR1, GM2A, GMCL1, GMDS, GMEB1, GMEB2, GMFB, GMFG, GMIP, GML, GMNC, GMNN, GMPPA, GMPPB, GMPR, GMPR2, GMPS, GNA11, GNA12, GNA13, GNA14, GNA15,
GNAI1, GNAI2, GNAI3, GNAL, GNAO1, GNAQ, GNAS, GNAT1, GNAT2, GNAZ, GNB1, GNB1L, GNB2, GNB3, GNB4, GNB5, GNE, GNG10, GNG11, GNG12, GNG13, GNG2, GNG3, GNG4, GNG5,
GNG7, GNG8, GNGT1, GNGT2, GNL1, GNL2, GNL3, GNL3L, GNLY, GNMT, GNPAT, GNPDA1, GNPDA2, GNPNAT1, GNPTAB, GNPTG, GNS, GOLGA1, GOLGA2, GOLGA3, GOLGA4, GOLGA5, GOLGA6L2, GOLGA6L7, GOLGA7,
GOLGA7B, GOLGA8A, GOLGA8B, GOLGA8M, GOLGA8N, GOLGB1, GOLIM4, GOLM1, GOLM2, GOLPH3, GOLPH3L, GOLT1A, GOLT1B, GON4L, GON7, GOPC, GORAB, GORASP1, GORASP2, GOSR1, GOSR2, GOT1, GOT1L1, GOT2, GP1BB,
GP6, GPA33, GPAA1, GPALPP1, GPAM, GPANK1, GPAT3, GPAT4, GPATCH1, GPATCH11, GPATCH2, GPATCH2L, GPATCH3, GPATCH4, GPATCH8, GPBAR1, GPBP1, GPBP1L1, GPC1, GPC2, GPC3, GPC4, GPC5, GPC6, GPCPD1,
GPD1, GPD1L, GPD2, GPER1, GPHA2, GPHB5, GPHN, GPHRA, GPHRB, GPI, GPIHBP1, GPKOW, GPLD1, GPM6A, GPM6B, GPN1, GPN2, GPN3, GPNMB, GPR101, GPR107, GPR108, GPR12, GPR132, GPR137,
GPR137B, GPR137C, GPR139, GPR141, GPR143, GPR146, GPR148, GPR149, GPR150, GPR153, GPR155, GPR156, GPR157, GPR158, GPR160, GPR161, GPR162, GPR17, GPR171, GPR173, GPR176, GPR18, GPR180, GPR183, GPR19,
GPR20, GPR21, GPR25, GPR27, GPR3, GPR33, GPR34, GPR35, GPR37, GPR37L1, GPR39, GPR4, GPR55, GPR6, GPR63, GPR65, GPR68, GPR75, GPR78, GPR82, GPR83, GPR84, GPR85, GPRASP1, GPRASP2,
GPRASP3, GPRC5A, GPRC5B, GPRC5C, GPRIN1, GPRIN2, GPRIN3, GPS1, GPS2, GPSM1, GPSM2, GPSM3, GPT, GPT2, GPX1, GPX2, GPX3, GPX4, GPX5, GPX7, GPX8, GRAMD1A, GRAMD1B, GRAMD1C, GRAMD2A,
GRAMD2B, GRAMD4, GRAP, GRAP2, GRB10, GRB14, GRB2, GRB7, GREB1, GREB1L, GREM1, GREM2, GREP1, GRHL1, GRHL2, GRHL3, GRHPR, GRIA2, GRIA4, GRID1, GRID2, GRID2IP, GRIFIN, GRIK3, GRIK4,
GRIK5, GRIN1, GRIN2A, GRIN2B, GRIN2C, GRIN2D, GRIN3A, GRIN3B, GRINA, GRIP1, GRIP2, GRIPAP1, GRK1, GRK2, GRK3, GRK4, GRK5, GRK6, GRM1, GRM2, GRM3, GRM4, GRM5, GRM6, GRM7,
GRM8, GRN, GRP, GRPEL1, GRPEL2, GRSF1, GRTP1, GRWD1, GSAP, GSC2, GSDMA, GSDMB, GSDMC, GSDMD, GSDME, GSE1, GSG1L, GSG1L2, GSK3A, GSK3B, GSKIP, GSN, GSPT1, GSPT2, GSR,
GSS, GSTA4, GSTCD, GSTK1, GSTM1, GSTM2, GSTM3, GSTM4, GSTM5, GSTO1, GSTO2, GSTP1, GSTT4, GSTZ1, GSX1, GSX2, GTF2A1, GTF2A1L, GTF2A2, GTF2B, GTF2E1, GTF2E2, GTF2F1, GTF2F2, GTF2H1,
GTF2H2C, GTF2H3, GTF2H4, GTF2H5, GTF2I, GTF2IRD1, GTF2IRD2B, GTF3A, GTF3C1, GTF3C2, GTF3C3, GTF3C4, GTF3C5, GTF3C6, GTPBP1, GTPBP10, GTPBP2, GTPBP3, GTPBP4, GTPBP6, GTPBP8, GTSE1, GTSF1, GUCA1A, GUCA1B,
GUCA2B, GUCD1, GUCY1A1, GUCY1A2, GUCY1B1, GUCY2C, GUCY2D, GUF1, GUK1, GULP1, GUSB, GVQW1, GVQW3, GXYLT1, GXYLT2, GYG1, GYG2, GYPA, GYPB, GYPC, GYPE, GYS1, GZF1, GZMA, GZMB,
GZMK, GZMM, H1-0, H1-1, H1-10, H1-2, H1-3, H1-4, H1-5, H1-6, H1-8, H2AC11, H2AC12, H2AC14, H2AC18, H2AC20, H2AC21, H2AC25, H2AC4, H2AC6, H2AC7, H2AJ, H2AP, H2AX, H2AZ1,
H2AZ2, H2BC11, H2BC12, H2BC13, H2BC14, H2BC15, H2BC17, H2BC18, H2BC21, H2BC26, H2BC3, H2BC4, H2BC5, H2BC9, H2BW1, H2BW2, H3-3A, H3-4, H3-5, H3-7, H3C1, H3C15, H4C1, H4C7, H6PD,
HAAO, HABP4, HACD1, HACD2, HACD3, HACD4, HACE1, HACL1, HACL2, HADH, HADHA, HADHB, HAGH, HAGHL, HAL, HAMP, HAND2, HAP1, HAPLN1, HAPLN2, HAPLN3, HAPLN4, HAPSTR1, HARBI1, HARS1,
HARS2, HAS1, HAS3, HASPIN, HAT1, HAUS1, HAUS2, HAUS3, HAUS4, HAUS5, HAUS6, HAUS7, HAUS8, HAVCR1, HAVCR2, HAX1, HBA1, HBB, HBD, HBEGF, HBG1, HBM, HBP1, HBQ1, HBS1L,
HBZ, HCAR1, HCAR2, HCAR3, HCCS, HCFC1, HCFC1R1, HCFC2, HCK, HCLS1, HCN1, HCN3, HCRTR1, HDAC1, HDAC10, HDAC11, HDAC2, HDAC3, HDAC4, HDAC5, HDAC6, HDAC7, HDAC8, HDAC9, HDC,
HDDC2, HDDC3, HDGF, HDGFL1, HDGFL2, HDGFL3, HDHD2, HDHD3, HDHD5, HDIP1, HDLBP, HDX, HEATR1, HEATR4, HEATR5A, HEATR5B, HEATR6, HEBP1, HEBP2, HECA, HECTD1, HECTD2, HECTD3, HECTD4, HECW1,
HECW2, HEG1, HELB, HELLS, HELQ, HELT, HELZ, HELZ2, HEMGN, HEMK1, HEMK2, HENMT1, HEPACAM, HEPACAM2, HEPN1, HERC1, HERC2, HERC3, HERC4, HERC5, HERC6, HERPUD1, HERPUD2, HES1, HES2,
HES3, HES4, HES6, HESX1, HEXA, HEXB, HEXD, HEXIM1, HEXIM2, HEY1, HEY2, HEYL, HFE, HFM1, HGD, HGF, HGFAC, HGH1, HGS, HGSNAT, HHAT, HHATL, HHEX, HHIP, HHIPL2,
HIBADH, HIBCH, HIC1, HID1, HIF1A, HIF1AN, HIF3A, HIGD1A, HIGD1B, HIGD2A, HIGD2B, HIKESHI, HILPDA, HINFP, HINT1, HINT2, HINT3, HIP1, HIP1R, HIPK1, HIPK2, HIPK3, HIPK4, HIRA, HIRIP3,
HIVEP1, HIVEP2, HIVEP3, HJURP, HJV, HK1, HK2, HK3, HLA-A, HLA-B, HLA-C, HLA-DMA, HLA-DMB, HLA-DOA, HLA-DPA1, HLA-DPB1, HLA-DQA1, HLA-DQB2, HLA-DRA, HLA-DRB1, HLA-DRB5, HLA-F, HLCS, HLF, HLTF,
HLX, HM13, HMBOX1, HMBS, HMCES, HMCN1, HMCN2, HMG20A, HMG20B, HMGA1, HMGA2, HMGB1, HMGB2, HMGB3, HMGB4, HMGCL, HMGCLL1, HMGCR, HMGCS1, HMGCS2, HMGN1, HMGN2, HMGN3, HMGN4, HMGN5,
HMGXB3, HMGXB4, HMMR, HMOX1, HMOX2, HMSD, HMX2, HMX3, HNF1B, HNF4A, HNF4G, HNMT, HNRNPA0, HNRNPA1, HNRNPA2B1, HNRNPA3, HNRNPAB, HNRNPC, HNRNPD, HNRNPDL, HNRNPF, HNRNPH1, HNRNPH2, HNRNPH3, HNRNPK,
HNRNPL, HNRNPLL, HNRNPM, HNRNPR, HNRNPU, HNRNPUL1, HNRNPUL2, HNRNPUL2-BSCL2, HOGA1, HOMER1, HOMER2, HOMER3, HOMEZ, HOOK1, HOOK2, HOOK3, HOPX, HORMAD1, HORMAD2, HOXA1, HOXA10, HOXA11, HOXA13, HOXA2, HOXA3,
HOXA4, HOXA5, HOXA6, HOXA7, HOXA9, HOXB2, HOXB3, HOXB4, HOXB5, HOXB6, HOXB7, HOXB8, HOXB9, HOXC10, HOXC12, HOXC13, HOXC4, HOXC5, HOXC6, HOXC8, HOXC9, HOXD1, HOXD10, HOXD11, HOXD13,
HOXD3, HOXD8, HOXD9, HP, HP1BP3, HPCA, HPCAL1, HPCAL4, HPD, HPDL, HPF1, HPGD, HPGDS, HPN, HPRT1, HPS1, HPS3, HPS4, HPS5, HPS6, HPSE, HPSE2, HPX, HR, HRAS,
HRC, HRCT1, HRH1, HRH2, HRH3, HRK, HROB, HS1BP3, HS2ST1, HS3ST1, HS3ST2, HS3ST3A1, HS3ST3B1, HS3ST4, HS3ST5, HS6ST1, HS6ST2, HS6ST3, HSBP1, HSBP1L1, HSCB, HSD11B1, HSD11B1L, HSD11B2, HSD17B1,
HSD17B10, HSD17B11, HSD17B12, HSD17B14, HSD17B3, HSD17B4, HSD17B6, HSD17B7, HSD17B8, HSD3B7, HSDL1, HSDL2, HSF1, HSF2, HSF2BP, HSF4, HSF5, HSH2D, HSP90AA1, HSP90AB1, HSP90B1, HSPA12A, HSPA12B, HSPA13, HSPA14,
HSPA1A, HSPA1B, HSPA1L, HSPA2, HSPA4, HSPA4L, HSPA5, HSPA6, HSPA8, HSPA9, HSPB1, HSPB2, HSPB2-C11orf52, HSPB6, HSPB7, HSPB8, HSPB9, HSPBAP1, HSPBP1, HSPD1, HSPE1, HSPE1-MOB4, HSPG2, HSPH1, HTATIP2,
HTATSF1, HTD2, HTR1B, HTR1E, HTR2A, HTR2B, HTR3A, HTR4, HTR5A, HTR6, HTR7, HTRA1, HTRA2, HTRA3, HTT, HUNK, HUS1, HUS1B, HUWE1, HVCN1, HYAL2, HYAL3, HYCC1, HYCC2, HYDIN,
HYI, HYKK, HYLS1, HYOU1, HYPK, IAH1, IARS1, IARS2, IBA57, IBSP, IBTK, ICA1, ICA1L, ICAM1, ICAM2, ICAM3, ICAM4, ICAM5, ICE1, ICE2, ICMT, ID1, ID2, ID3, ID4,
IDE, IDH1, IDH2, IDH3A, IDH3B, IDH3G, IDI1, IDI2, IDNK, IDO1, IDS, IDUA, IER2, IER3, IER3IP1, IER5, IER5L, IFFO1, IFFO2, IFI16, IFI27, IFI27L1, IFI27L2, IFI30, IFI35,
IFI44, IFI6, IFIH1, IFIT1, IFIT1B, IFIT2, IFIT3, IFIT5, IFITM1, IFITM10, IFITM2, IFITM3, IFITM5, IFNA14, IFNA2, IFNAR1, IFNAR2, IFNB1, IFNG, IFNGR1, IFNGR2, IFNLR1, IFRD1, IFRD2, IFT122,
IFT140, IFT172, IFT20, IFT22, IFT25, IFT27, IFT38, IFT43, IFT46, IFT52, IFT54, IFT56, IFT57, IFT70A, IFT70B, IFT74, IFT80, IFT81, IFT88, IFTAP, IGBP1, IGDCC3, IGDCC4, IGF1, IGF1R,
IGF2, IGF2BP1, IGF2BP2, IGF2BP3, IGF2R, IGFALS, IGFBP2, IGFBP3, IGFBP4, IGFBP6, IGFBP7, IGFBPL1, IGFL2, IGFL4, IGFLR1, IGFN1, IGHD, IGHD1-1, IGHD3-10, IGHD3-3, IGHD3-9, IGHD6-19, IGHE, IGHJ1, IGHJ2,
IGHJ5, IGHJ6, IGHM, IGHMBP2, IGHV1-2, IGHV1-24, IGHV1-3, IGHV1-45, IGHV1-69D, IGHV1OR15-9, IGHV2-26, IGHV3-13, IGHV3-21, IGHV3-48, IGHV3-53, IGHV3-72, IGHV6-1, IGHV7-81, IGKC, IGKV1-27, IGKV1-33, IGKV1-8, IGKV1D-33, IGKV1D-43, IGKV1D-8,
IGKV1OR2-108, IGKV2-24, IGKV2-30, IGKV2D-24, IGKV2D-30, IGKV2D-40, IGKV3-15, IGKV3-20, IGKV3-7, IGKV3D-11, IGKV3D-20, IGKV3D-7, IGKV4-1, IGKV6D-41, IGLJ1, IGLJ3, IGLJ5, IGLJ7, IGLL1, IGLL5, IGLV1-36, IGLV1-40, IGLV1-44, IGLV1-47, IGLV1-51,
IGLV11-55, IGLV2-11, IGLV2-18, IGLV2-33, IGLV2-8, IGLV3-1, IGLV3-10, IGLV3-12, IGLV3-16, IGLV3-19, IGLV3-21, IGLV3-22, IGLV3-25, IGLV3-27, IGLV3-9, IGLV4-3, IGLV4-60, IGLV4-69, IGLV5-45, IGLV5-52, IGLV6-57, IGLV7-43, IGLV7-46, IGLV8-61, IGLV9-49,
IGSF11, IGSF21, IGSF22, IGSF23, IGSF3, IGSF5, IGSF6, IGSF8, IGSF9, IGSF9B, IHH, IHO1, IK, IKBIP, IKBKB, IKBKE, IKBKG, IKZF1, IKZF2, IKZF3, IKZF4, IKZF5, IL10, IL10RA, IL10RB,
IL11, IL11RA, IL12A, IL12B, IL12RB1, IL12RB2, IL13, IL13RA1, IL15, IL15RA, IL16, IL17B, IL17C, IL17D, IL17RA, IL17RB, IL17RC, IL17RD, IL17RE, IL17REL, IL18, IL18BP, IL18R1, IL18RAP, IL19,
IL1A, IL1B, IL1R1, IL1R2, IL1RAP, IL1RN, IL20RA, IL21R, IL23A, IL27, IL27RA, IL2RA, IL2RB, IL2RG, IL3, IL31, IL31RA, IL32, IL33R, IL34, IL36R, IL36RN, IL37, IL38, IL3RA,
IL40, IL4I1, IL4R, IL5, IL5RA, IL6, IL6R, IL6ST, IL7, IL7R, IL9R, ILDR1, ILDR2, ILF2, ILF3, ILK, ILKAP, ILRUN, IMMP1L, IMMP2L, IMMT, IMP3, IMP4, IMPA1, IMPA2,
IMPACT, IMPDH1, IMPDH2, IMPG1, INAFM1, INAFM2, INAVA, INCA1, INCENP, INF2, ING1, ING2, ING3, ING4, ING5, INHA, INHBA, INHBB, INHBC, INHBE, INIP, INKA1, INKA2, INO80, INO80B,
INO80B-WBP1, INO80C, INO80D, INO80E, INPP1, INPP4A, INPP4B, INPP5A, INPP5B, INPP5D, INPP5E, INPP5F, INPP5J, INPP5K, INPPL1, INS-IGF2, INSC, INSIG1, INSIG2, INSL3, INSL6, INSM1, INSM2, INSR, INSRR
